# YRM1 (Yrm1p)

Organism: Saccharomyces cerevisiae
Source: TFLink, small- and large-scale evidence

Targets (10):
- HMS2 (Hms2p)
- YAT1 (carnitine O-acetyltransferase YAT1)
- ISC1 (inositol phosphosphingolipid phospholipase)
- PAN1 (actin cytoskeleton-regulatory complex protein PAN1)
- RTS3 (Rts3p)
- YOR1 (ATP-binding cassette transporter YOR1)
- TPO1 (polyamine transporter TPO1)
- AZR1 (azole transporter)
- ICT1 (lysophosphatidic acid acyltransferase ICT1)
- SNQ2 (ATP-binding cassette transporter SNQ2)
